microRNA set: GO0042277 peptide binding
Species: Homo sapiens
Database: miEAA, miRWalk GO mature

microRNAs (77):
hsa-let-7b-5p, hsa-miR-1-3p, hsa-miR-103a-3p, hsa-miR-106b-5p, hsa-miR-107, hsa-miR-1180-3p, hsa-miR-122-5p, hsa-miR-1226-3p, hsa-miR-124-3p, hsa-miR-1296-5p, hsa-miR-1301-3p, hsa-miR-1307-3p, hsa-miR-130b-3p, hsa-miR-149-5p, hsa-miR-155-5p, hsa-miR-16-5p, hsa-miR-17-3p, hsa-miR-183-5p, hsa-miR-185-5p, hsa-miR-186-5p, hsa-miR-18a-3p, hsa-miR-18a-5p, hsa-miR-192-5p, hsa-miR-193b-3p, hsa-miR-196a-5p,
hsa-miR-196b-5p, hsa-miR-197-3p, hsa-miR-19b-3p, hsa-miR-200c-3p, hsa-miR-20a-5p, hsa-miR-21-5p, hsa-miR-215-5p, hsa-miR-218-5p, hsa-miR-222-3p, hsa-miR-23b-3p, hsa-miR-24-3p, hsa-miR-25-3p, hsa-miR-26a-5p, hsa-miR-26b-5p, hsa-miR-27b-3p, hsa-miR-301a-3p, hsa-miR-30a-5p, hsa-miR-30c-1-3p, hsa-miR-31-3p, hsa-miR-3200-3p, hsa-miR-320a-3p, hsa-miR-320b, hsa-miR-320c, hsa-miR-324-3p, hsa-miR-324-5p,
hsa-miR-328-3p, hsa-miR-330-3p, hsa-miR-335-5p, hsa-miR-340-5p, hsa-miR-342-5p, hsa-miR-346, hsa-miR-34a-5p, hsa-miR-375-3p, hsa-miR-409-3p, hsa-miR-423-3p, hsa-miR-423-5p, hsa-miR-425-5p, hsa-miR-455-3p, hsa-miR-484, hsa-miR-505-3p, hsa-miR-615-3p, hsa-miR-7-5p, hsa-miR-708-5p, hsa-miR-760, hsa-miR-769-5p, hsa-miR-877-3p, hsa-miR-877-5p, hsa-miR-9-3p, hsa-miR-92a-1-5p, hsa-miR-92a-3p,
hsa-miR-935, hsa-miR-98-5p
